GO term: inorganic diphosphate phosphatase activity
Species: Arabidopsis thaliana
Database: Gene Ontology annotations
Description: Catalysis of the reaction: diphosphate + H2O = H+ + 2 phosphate.
Identifier: GO:0004427
Synonyms: inorganic diphosphatase activity
Parent terms: is a pyrophosphatase activity
Aspect: molecular function
Evidence codes: EXP inferred from experiment; IBA biological aspect of ancestor; IDA direct assay; IEA electronic annotation; IGI genetic interaction; IMP mutant phenotype; ISS sequence or structural similarity; NAS non-traceable author statement

Genes annotated directly (14):
- PPa5 (pyrophosphorylase 5): enables, NAS PMID:15135060; IEA; ISS; IBA
- VHP2;2 (Inorganic H pyrophosphatase family protein): enables, IEA
- PPa4 (pyrophosphorylase 4): enables, IGI with AVP1 PMID:29691313; IEA; IBA
- PS2: enables, IDA PMID:21122813; IEA; IBA
- PPa3 (pyrophosphorylase 3): enables, NAS PMID:15135060; IEA; ISS; IBA
- AT4G29530 (Pyridoxal phosphate phosphatase-related protein): enables, ISS
- PEPC1 (Pyridoxal phosphate phosphatase-related protein): enables, IEA; ISS; IBA
- PPa1 (pyrophosphorylase 1): enables, IDA PMID:29691313; IGI with SGD:S000000215 PMID:29691313; IMP PMID:29691313; IEA; 1 more
- PPa2 (pyrophosphorylase 2): enables, NAS PMID:15135060; IGI with AVP1 PMID:29691313; IEA; ISS; 1 more
- AVP1 (Inorganic H pyrophosphatase family protein): enables, IDA PMID:29691313; IEA
- AT1G73980 (Phosphoribulokinase / Uridine kinase family): enables, EXP PMID:28733390; IEA
- PPa6 (pyrophosphorylase 6): enables, IDA PMID:15135060; IDA PMID:16313235; IEA; IBA
- VP2 (vacuolar H+-pyrophosphatase 2): enables, IEA
- AT1G26190 (Phosphoribulokinase / Uridine kinase family): enables, EXP PMID:28733390; IEA
